Organism: Gallus gallus
Source: Gene Ontology annotations
Aspect: biological process
Evidence codes: IEA electronic annotation

Genes annotated directly (1):
- A0A8V0X8L8: involved in, IEA

Further genes annotated to more specific terms (5):
NR1H3, SCARB1, SIK1, SIRT1, SREBF1

GO term: regulation of triglyceride biosynthetic process
Any process that modulates the rate, frequency, or extent of triglyceride biosynthesis. Triglyceride biosynthesis is the collection of chemical reactions and pathways resulting in the formation of triglyceride, any triester of glycerol.
Identifier: GO:0010866
Synonyms: regulation of triacylglycerol biosynthetic process
Parent terms: is a regulation of lipid biosynthetic process; is a regulation of triglyceride metabolic process
Regulates: regulates triglyceride biosynthetic process
Child terms with annotated genes: positive regulation of triglyceride biosynthetic process (3); negative regulation of triglyceride biosynthetic process (2)
